Organism: Homo sapiens
Source: Gene Ontology annotations
Aspect: cellular component
Evidence codes: IDA direct assay; IPI physical interaction

Genes annotated directly (2):
- VEGFB: part of, IPI PMID:9751730
- VEGFC: part of, IDA PMID:9233800

Further genes annotated to more specific terms (8):
IGF1, IGFALS, IGFBP3, IGFBP5, IGFBP6, PDGFA, PDGFB, VEGFA

GO term: growth factor complex
A protein complex that has growth factor activity.
Identifier: GO:0036454
Parent terms: is a protein-containing complex
Child terms with annotated genes: insulin-like growth factor binding protein complex (5); VEGF-A complex (1); platelet-derived growth factor complex (2)
